Organism: Homo sapiens
Source: Enrichr library COVID-19 Related Gene Sets 2021
Set type: gene sets from coronavirus studies: infection signatures, host interactors and screen hits
Resource: https://maayanlab.cloud/covid19/

Genes (14):
- BRD4 (bromodomain containing 4)
- CDK2 (cyclin dependent kinase 2)
- RAD23B (RAD23 nucleotide excision repair protein B)
- EP300 (EP300 lysine acetyltransferase)
- ESR1 (estrogen receptor 1)
- CTNNB1 (catenin beta 1)
- BAG3 (BAG cochaperone 3)
- STMN4 (stathmin 4)
- SRC (SRC proto-oncogene, non-receptor tyrosine kinase)
- APP (amyloid beta precursor protein)
- STAT3 (signal transducer and activator of transcription 3)
- GRB2 (growth factor receptor bound protein 2)
- HSPA4 (heat shock protein family A (Hsp70) member 4)
- STAT1 (signal transducer and activator of transcription 1)

Set: SARS coronavirus P2 envelope protein from Virus-Host PPI P-HIPSTer 2020
